Organism: Mus musculus
Source: TFLink, small-scale evidence

Targets (1):
- Hmgcs2 (3-hydroxy-3-methylglutaryl-Coenzyme A synthase 2): inferred by curator [TRRUST]; PMID 29087512, 24315375

Transcription factor: Sirt5 (sirtuin 5)
